# glycerol-3-phosphate catabolic process

Organism: Escherichia coli K-12
Source: Gene Ontology annotations
Aspect: biological process
Evidence codes: IBA biological aspect of ancestor; IDA direct assay; IEA electronic annotation; IMP mutant phenotype; NAS non-traceable author statement

The chemical reactions and pathways resulting in the breakdown of glycerol-3-phosphate, a phosphoric monoester of glycerol.

Genes annotated directly (5):
- glpA (anaerobic glycerol-3-phosphate dehydrogenase subunit A): acts upstream of or within, IDA PMID:6792201 | involved in, NAS PMID:4574699; IBA
- glpD (aerobic glycerol 3-phosphate dehydrogenase): involved in, IMP PMID:5321485; IBA
- glpC (anaerobic glycerol-3-phosphate dehydrogenase subunit C): involved in, NAS PMID:4574699
- glpB (anaerobic glycerol-3-phosphate dehydrogenase subunit B): acts upstream of or within, IDA PMID:6792201 | involved in, NAS PMID:4574699; IBA
- gpsA (glycerol-3-phosphate dehydrogenase): involved in, IEA

Complexes and other annotated entities (1):
- Anaerobic glycerol-3-phosphate dehydrogenase complex: involved in, NAS PMID:4574699

Identifier: GO:0046168
Synonyms: glycerol-3-phosphate breakdown; glycerol-3-phosphate catabolism; glycerol-3-phosphate degradation
Parent terms: is a glycerol-3-phosphate metabolic process; is a organophosphate catabolic process; is a carbohydrate derivative catabolic process
